# metatarsus

Organism: Mus musculus
Source: Alliance of Genome Resources curated wild-type expression
Aspect: anatomical structure

Genes expressed here (19):
- Stc1 (stanniocalcin 1): (TS24, immunohistochemistry) PMID:11897801
- Zfp521 (zinc finger protein 521): (TS27, immunohistochemistry) PMID:19095088
- Ihh (Indian hedgehog): (TS24, RNA in situ) PMID:12421714
- Chrd (chordin): (TS23, RNA in situ) PMID:10767089
- Tff3 (trefoil factor 3, intestinal): (TS24, immunohistochemistry) PMID:22818426
- Col24a1 (collagen, type XXIV, alpha 1): (TS24, RNA in situ) PMID:12874293
- Tagln2 (transgelin 2): (TS26, RNA in situ) PMID:12049783
- Esr1 (estrogen receptor 1 (alpha)): (TS25, immunohistochemistry) PMID:18513276; (TS26, immunohistochemistry) PMID:18513276
- Mmp13 (matrix metallopeptidase 13): (TS25, immunohistochemistry) PMID:7669731
- Ctsk (cathepsin K): (TS26, RNA in situ) PMID:8814310; (TS24, immunohistochemistry) PMID:10234569; 1 more
- Timp1 (tissue inhibitor of metalloproteinase 1): (TS25, RNA in situ) PMID:2120112
- Dipk2a (divergent protein kinase domain 2A): (TS24, RNA in situ) PMID:18651652
- Tnmd (tenomodulin): (TS25, RNA in situ) PMID:11357195
- Col2a1 (collagen, type II, alpha 1): (TS25, RNA in situ) PMID:8405667
- Tob1 (transducer of ErbB-2.1): (TS26, RNA in situ) PMID:11163184
- Disp1 (dispatched RND transporter family member 1): (TS24, RNA in situ) PMID:12421714
- Ank (progressive ankylosis): (TS25, RNA in situ) PMID:12056852
- Vegfa (vascular endothelial growth factor A): (TS25, RNA in situ) PMID:11472838
- Fn1 (fibronectin 1): (TS24, immunohistochemistry) PMID:8937746

Further genes annotated to more specific terms (133):
Fkbp9 Foxc2 Haus4 Rarg H2-T22 Col10a1 Erg Gdf10 Mllt3 Chst15 Lpar4 Scrg1 Unc5a Mir434 Flnb Extl1 Wwp2 Mtss2 Mir300 Hs6st2 Zc3h7a Epha7 Zim1 Sox8 Tcam1
Mir501 Irx1 Ndufb11b Mn1 Trpv4 Pthlh Rab11fip4 Por Ss18l2 Bmp3 Hmga2 Fgfrl1 Cpm Thbd Htra1 Cebpz Pcdh11x Mef2c Col27a1 Olfml2b Runx2 Slc35e3 Gstt3 Stard3nl Hes1
Col19a1 Sorbs2 Ecm1 Prrx1 Acot6 Zscan26 Cthrc1 Nr2f2 Emp3 Prickle1 Fosb Klk7 Gale Ncmap Hip1r Mir700 Zfp469 Fosl2 Fzd9 Mir671 Tgfbi Plcg2 Adam32 Mir140 Thsd4
Tox Smoc1 Col9a1 Mettl22 Foxp2 Caly Runx3 Mmp9 Scx Spp1 Slc26a2 Jun Stat3 Klf2 P4ha3 Wnk4 Pebp4 Rspry1 Nans 2310057M21Rik Mir292 Fam91a1 Hoxd13 Fry Serpine2
Zfhx3 Sdc4 Robo1 Pamr1 Crygd P3h4 Gli1 Ccn2 Hs3st1 Eme1 Fibin Runx1 Scn5a Sox9 Col15a1 Grin3a Loxl3 Abtb2 Mycl Irx2 Acan Fat3 Foxp1 Cytl1 Plcd1
Chad Mir499 Plekhb1 Cldn11 Tex48 Fmod Matn3 Hs3st3a1

Identifier: EMAPA:32940
Parent terms: is a foot bone; part of foot; part of hindlimb skeleton; part of hindlimb digit
Child terms with annotated genes: metatarsal bone (135)
